Organism: Danio rerio
Source: Gene Ontology annotations
Aspect: cellular component
Evidence codes: IEA electronic annotation

Genes annotated directly (1):
- si:dkey-197j19.6 (si:dkey-197j19.6): located in, IEA

GO term: endocytic patch
The part of the cell cortex consisting of an aggregation of proteins that will give rise to an endocytic vesicle.
Identifier: GO:0061645
Parent terms: is a cellular anatomical structure; part of cell cortex
